Organism: Mus musculus
Source: Gene Ontology annotations
Aspect: biological process
Further genes annotated only to more specific terms: 1926
Evidence codes: IEA electronic annotation; ISO sequence orthology

Genes annotated directly (1):
- Lepr (leptin receptor): involved in, IEA; ISO

Genes annotated directly: involved in, IEA (22):
- Pclo (piccolo (presynaptic cytomatrix protein))
- Sphk1 (sphingosine kinase 1)
- Dll1 (delta like canonical Notch ligand 1)
- Eipr1 (EARP complex and GARP complex interacting protein 1)
- Pink1 (PTEN induced putative kinase 1)
- P2rx7 (purinergic receptor P2X, ligand-gated ion channel, 7)
- Cacna1a (calcium channel, voltage-dependent, P/Q type, alpha 1A subunit)
- Cacna1b (calcium channel, voltage-dependent, N type, alpha 1B subunit)
- Kcnq1 (potassium voltage-gated channel, subfamily Q, member 1)
- Inpp5k (inositol polyphosphate 5-phosphatase K)
- Sphk2 (sphingosine kinase 2)
- Nedd4 (neural precursor cell expressed, developmentally down-regulated 4)
- Stxbp4 (syntaxin binding protein 4)
- Chd7 (chromodomain helicase DNA binding protein 7)
- Bak1 (BCL2-antagonist/killer 1)
- Kiss1r (KISS1 receptor)
- Cacna1c (calcium channel, voltage-dependent, L type, alpha 1C subunit)
- Drd4 (dopamine receptor D4)
- Vps35 (VPS35 retromer complex component)
- Gsg1l (GSG1-like)
- Cacna1e (calcium channel, voltage-dependent, R type, alpha 1E subunit)
- Egf (epidermal growth factor)

GO term: regulation of transport
Any process that modulates the frequency, rate or extent of the directed movement of substances (such as macromolecules, small molecules, ions) into, out of or within a cell, or between cells, by means of some agent such as a transporter or pore.
Identifier: GO:0051049
Parent terms: is a regulation of localization
Regulates: regulates transport
Child terms with annotated genes: regulation of phosphate transport (11); regulation of endocytosis (372); regulation of nucleobase-containing compound transport (20); regulation of lipid transport (163); regulation of intracellular transport (291); regulation of organic acid transport (103); regulation of transmembrane transport (532); regulation of monoatomic ion transport (533); regulation of secretion (810); positive regulation of transport (1077); negative regulation of transport (531); regulation of protein transport (542); regulation of neurotransmitter transport (144); regulation of norepinephrine uptake (2); regulation of amine transport (118); regulation of vesicle-mediated transport (476); regulation of peptide transport (282); regulation of transepithelial transport (4); regulation of transport across blood-brain barrier (1); regulation of mitochondrial outer membrane permeabilization involved in apoptotic signaling pathway (22); regulation of synaptic vesicle transport (5); regulation of melanosome transport (2); regulation of synaptic vesicle recycling (46); regulation of renal water transport (1)
